GO term: protein localization to mitotic actomyosin contractile ring
Species: Nakaseomyces glabratus CBS 138
Database: Gene Ontology annotations
Description: Any protein localization to actomyosin contractile ring that is involved in mitotic cytokinesis.
Identifier: GO:1904498
Synonyms: protein localisation to actomyosin contractile ring involved in cytokinesis after mitosis; protein localisation to actomyosin contractile ring involved in mitotic cytokinesis; protein localization to actomyosin contractile ring involved in cytokinesis after mitosis; protein localization to actomyosin contractile ring involved in mitotic cytokinesis
Parent terms: is a protein localization to actomyosin contractile ring; part of mitotic cytokinesis
Aspect: biological process
Evidence codes: IEA electronic annotation

Genes annotated directly (1):
- CAGL0J08206g: acts upstream of or within, IEA
